TYK2 (tyrosine kinase 2)
Homo sapiens, KEA3, PhosphoNetworks.rawKSI library

Content: substrates found on protein microarrays (PhosphoNetworks)

Substrates (193):
MRPL2, COQ2, RBM12, RUVBL1, UQCRB, GEMIN7, PIR, COX6C, UBE2C, TERF2IP, HSPA2, ASPSCR1, GNA12, LACTB2, SRA1, HAGH, EEF1B2, SLC25A18, EIF4A3, EIF4H, MDM2, SPAG7, LDB3, GPBP1L1, P4HB,
TOX, SDHC, RAB2A, PCK2, ZCCHC14, RUNX1T1, MSRB3, PRKAR1A, CCDC40, LAS1L, ARAP1, PLG, EXOSC5, TRIR, FABP4, XRCC4, MTA1, ATP5F1B, CEP250, UBE2N, CCNQ, ENO1, TRIM36, SRRM3, MRPL36,
MRPL51, ZNF765, UBE2A, NCBP2, TCEAL6, MRPS5, GPD1, PCBD1, EXOSC7, KHDC4, BFAR, ZNF784, TFPT, MRPL18, ASAP3, LUZP1, PPIH, BCL3, TIMM8A, TAGLN2, LIG1, NMRAL1, NDUFB2, NUP35, NPM1,
CHGB, ZC3H7A, DUT, EXOSC8, MTCP1, RCHY1, NAA16, CRIP2, PLA2G2A, EXOSC1, LZTFL1, PDK2, AK1, ABRACL, RBPMS, RFC3, CTTN, TPI1, CC2D1A, RBBP5, PPP5C, SF3B1, PRDX1, PDK4, WDR45B,
PLA2G1B, ZYX, OTUD7B, PSMA6, EIF4B, ZBTB34, CENPS, MDM4, SOX10, YWHAE, ALDH4A1, NCALD, MIS18BP1, POP7, ZNF461, ZNF250, SF3B4, JARID2, MLX, MRPL27, PRKX, RABL3, CBX1, NECAB1, RAB5B,
BAK1, POU6F1, CD59, ZNF32, ACAP2, GSN, CAT, AGGF1, MRPS6, TRIP10, SOD1, SMARCC2, FHL1, TMSB4XP8, UBE2V2, CSDC2, PHAX, PSPC1, ZNF428, DOK1, RAB14, PLK1, CKM, UBE2V1, CRIP1,
CSDE1, PTTG1, COX17, DNAJB2, TOR1A, RBM17, STIP1, GOT1, NUDT3, EIF2AK2, HSPB1, ZCCHC8, KHDRBS2, ZBTB4, LRRFIP1, UBXN1, CSRP3, PPIE, PQBP1, RPA2, UCP3, CCDC25, PPP1R8, R3HDM2, IRF3,
NAP1L1, UGP2, RUVBL2, MRPL10, GLRX2, HCLS1, NNT, CFL2, PAXBP1, HNRNPK, SRXN1, TIMM23, MRPL55, SMPX, ETFB, MRPL53, FMR1, STUB1
